chemical compound accumulation: increased (ribonucleotide residue(1-))
Saccharomyces cerevisiae S288C, Saccharomyces Genome Database phenotype annotations

Parent terms: is a chemical compound accumulation: increased

Genes whose perturbation gives this phenotype (1):
- RNR1 (ribonucleotide-diphosphate reductase subunit RNR1): repressible, classical genetics, SC PMID:32187369
